GO term: monoatomic cation efflux transmembrane transporter activity
Species: Candida tropicalis MYA-3404
Database: Gene Ontology annotations
Description: Enables the transfer of a cation or cations from the inside of the cell to the outside of the cell across a membrane.
Identifier: GO:0046583
Synonyms: cation efflux permease activity
Parent terms: is a monoatomic cation transmembrane transporter activity; is a efflux transmembrane transporter activity
Aspect: molecular function
Evidence codes: IEA electronic annotation

Genes annotated directly (1):
- CNH1 (Cnh1p): enables, IEA
